Organism: Drosophila melanogaster
Source: Alliance of Genome Resources curated wild-type expression

Genes expressed here (3):
- kn (knot): (embryonic stage 11, immunohistochemistry) PMID:22200594; (embryonic stage 11, in situ reporter) PMID:22200594
- Kr (Kruppel): (embryonic stage 11, immunohistochemistry) PMID:22200594
- nau (nautilus): (embryonic stage 11, immunohistochemistry) PMID:22200594

Structure: muscle cell of mesothoracic dorsal oblique muscle 4
Any muscle cell (FBbt:00005074) that is part of some mesothoracic dorsal oblique muscle 4 (FBbt:00058363).
Identifier: FBbt:00000532
Synonyms: muscle cell of mesothoracic dorsal external oblique muscle 1; T2 deo1 cell; T2 DO4 cell
Parent terms: is a mesothoracic dorsal oblique muscle cell; is a muscle cell of dorsal oblique muscle 4; part of mesothoracic dorsal oblique muscle 4
